transposable element silencing by piRNA-mediated DNA methylation
Xenopus tropicalis, Gene Ontology annotations

A transposable element silencing mechanism mediated by Piwi-associated RNA (piRNA)-directed DNA methylation. This results in a heterochromatin assembly, a chromatin conformation that is refractory to transcription.

Identifier: GO:0141196
Synonyms: transposable element silencing by piRNA-directed DNA methylation
Parent terms: is a transposable element silencing by heterochromatin formation; is a gene silencing by piRNA-directed DNA methylation
Aspect: biological process
Evidence codes: ISS sequence or structural similarity

Genes annotated directly (2):
- piwil2 (piwi-like RNA-mediated gene silencing 2): acts upstream of or within, ISS
- tdrd5 (tudor domain containing 5): acts upstream of or within, ISS
